VALERENIC ACID
Homo sapiens, Probes & Drugs

Targets (9):
- GABRB2 (gamma-aminobutyric acid type A receptor subunit beta2): cellular pActivity 4.9
- TSHR (thyroid stimulating hormone receptor): biochemical pActivity 4.4
- RXRA (retinoid X receptor alpha): biochemical pActivity 4.57; cellular pActivity 4.57
- GABRA1 (gamma-aminobutyric acid type A receptor subunit alpha1): cellular pActivity 4.72
- ALDH1A1 (aldehyde dehydrogenase 1 family member A1): biochemical pActivity 4.75
- GABRB3 (gamma-aminobutyric acid type A receptor subunit beta3): cellular pActivity 4.72
- RXRG (retinoid X receptor gamma): biochemical pActivity 4.37; cellular pActivity 4.37
- RXRB (retinoid X receptor beta): biochemical pActivity 5.28; cellular pActivity 5.29
- GABRG2 (gamma-aminobutyric acid type A receptor subunit gamma2): cellular pActivity 4.72
